Organism: Rattus norvegicus
Source: Alliance of Genome Resources disease annotations
Further genes annotated only to more specific terms: 1123
Evidence codes: IDA direct assay; IEA electronic annotation; IEP expression pattern; IMP mutant phenotype

Associated genes (221):
- Abca3: implicated via orthology, IEA based on ABCA3 (Hsa)
- Ace: marker, IEP PMID:20465954 | implicated, IMP PMID:19114890
- Ace2: implicated via orthology, IEA based on ACE2 (Hsa) | marker, IEP PMID:20465954
- Ackr1: implicated via orthology, IEA based on ACKR1 (Hsa)
- Actr2: marker via orthology, IEA based on ACTR2 (Hsa)
- Ada: marker, IEP PMID:18561952
- Adar: implicated, IMP PMID:18520702
- Adora1: implicated, IDA PMID:18307414
- Adora2a: implicated, IDA PMID:16484904; IDA PMID:19487932
- Adra2a: marker, IEP PMID:21542970
- Aff4: marker, IEP PMID:31466050
- Ager: marker, IEP PMID:22093994; IEP PMID:23576805
- Akap12: marker, IEP PMID:23912647
- Akt1: marker, IEP PMID:26203915
- Alb (albumin): implicated, IDA PMID:22592748
- Apex1: marker, IEP PMID:17280489
- Aqp5: marker, IEP PMID:24806323
- Atp1a2: implicated, IMP PMID:18424620
- Atrx: marker via orthology, IEA based on ATRX (Hsa)
- Axin2: marker, IEP PMID:21935365
- Bax: marker, IEP PMID:20663300; IEP PMID:23953793; IEP PMID:17786556
- Bcl2: marker, IEP PMID:20663300; IEP PMID:22360954; IEP PMID:22455798; 2 more
- Bdkrb2: implicated, IMP PMID:10702448
- Bid (BH3 interacting domain death agonist): marker, IEP PMID:17786556
- C3: marker, IEP PMID:22763771
- C3ar1: marker, IEP PMID:17544263
- C5ar1: marker, IEP PMID:17544263
- Casp12: marker, IEP PMID:30465396
- Casp3: marker, IEP PMID:23953793; IEP PMID:29755641
- Casp7: implicated via orthology, IEA based on CASP7 (Hsa)
- Casp8: marker, IEP PMID:29755641
- Cat: implicated, IDA PMID:18793622; IDA PMID:20534640 | marker, IEP PMID:19895324 | implicated via orthology, IEA based on CAT (Hsa)
- Cav1: marker, IEP PMID:24919947
- Cbx5 (chromobox 5): implicated via orthology, IEA based on CBX5 (Hsa)
- Cbx7 (chromobox 7): marker via orthology, IEA based on CBX7 (Hsa)
- Ccl2 (C-C motif chemokine ligand 2): marker, IEP PMID:19515386; IEP PMID:17304115; IEP PMID:16044083; 1 more
- Ccl4: marker, IEP PMID:21767135 | implicated, IMP PMID:10679105
- Ccl5: marker, IEP PMID:17304115
- Ccr2: implicated via orthology, IEA based on CCR2 (Hsa) | marker via orthology, IEA based on CCR2 (Hsa)
- Cd14: marker, IEP PMID:22081818
- Cdh13: implicated, IDA PMID:17971904 | implicated via orthology, IEA based on CDH13 (Hsa)
- Cdkn2a: implicated, IDA PMID:11872642; IDA PMID:19409458
- Cftr: implicated via orthology, IEA based on CFTR (Hsa)
- Cntn2: marker via orthology, IEA based on CNTN2 (Hsa)
- Col4a3: marker via orthology, IEA based on COL4A3 (Hsa)
- Col5a2: marker via orthology, IEA based on COL5A2 (Hsa)
- Creb5: marker via orthology, IEA based on CREB5 (Hsa)
- Csf3: marker, IEP PMID:9374735 | implicated via orthology, IEA based on CSF3 (Hsa)
- Cx3cl1: marker, IEP PMID:17302066
- Cxcl1: marker, IEP PMID:21048090; IEP PMID:20724665; IEP PMID:19515386; 2 more
- Cxcl2: marker, IEP PMID:20724665; IEP PMID:19515386; IEP PMID:20709317; 3 more
- Cxcl6: implicated, IMP PMID:7814607
- Cxcr2: implicated, IMP PMID:15347560
- Cyp1a1: implicated, IDA PMID:15958656 | marker, IEP PMID:16882535
- Cyp2b1: marker, IEP PMID:16882535
- Ddit3 (DNA-damage inducible transcript 3): marker, IEP PMID:30465396
- Defb1: marker via orthology, IEA based on DEFB1 (Hsa) | implicated via orthology, IEA based on DEFB1 (Hsa)
- Defb3: marker via orthology, IEA based on DEFB4A (Hsa)
- Defb4: marker via orthology, IEA based on DEFB4A (Hsa)
- Defb5: marker via orthology, IEA based on DEFB4A (Hsa)
- Ednra: implicated via orthology, IEA based on EDNRA (Hsa)
- Egfr: marker, IEP PMID:9700116 | marker via orthology, IEA based on EGFR (Hsa)
- Egr1: implicated, IMP PMID:22878149 | marker, IEP PMID:12816737; IEP PMID:23232597
- Elane: implicated, IMP PMID:11104832; IMP PMID:15257085; IMP PMID:17203197; 2 more | marker, IEP PMID:18283562
- Ephx2: implicated, IDA PMID:22051199
- Erbb2: implicated, IMP PMID:30813222
- Ercc2: implicated via orthology, IEA based on ERCC2 (Hsa)
- Ercc3: implicated via orthology, IEA based on ERCC3 (Hsa)
- Ercc6: implicated via orthology, IEA based on ERCC6 (Hsa)
- Ern1: marker, IEP PMID:30465396
- Esr2: implicated, IDA PMID:20195535
- Eya1: marker, IEP PMID:24528972
- F2: implicated, IDA PMID:22804886
- F2rl1: marker, IEP PMID:19766246; IEP PMID:31659953
- F3: marker, IEP PMID:21964405
- Fadd: marker, IEP PMID:24122010
- Fas: marker, IEP PMID:17786556
- Faslg: marker, IEP PMID:17786556
- Fcgr1a: implicated, IMP PMID:19106808
- Fcgr2a: implicated, IMP PMID:19106808
- Fcgr2b: implicated, IMP PMID:19106808
- Fga: marker, IEP PMID:22804886
- Fgf2: implicated, IMP PMID:12626345
- Fis1: marker, IEP PMID:25560372
- Flt1: implicated, IMP PMID:21528367
- Fos: marker, IEP PMID:34986829
- Foxa1: marker, IEP PMID:19649697
- Gata2: marker, IEP PMID:16774119
- Ggt5: marker, IEP PMID:9374738
- Gja1: marker, IEP PMID:23576849
- Got1: marker, IEP PMID:25581610
- Gpx3: marker, IEP PMID:16049373
- Gsn: marker, IEP PMID:2829631
- Gsr: marker, IEP PMID:24479952; IEP PMID:7896613
- Gstm1: implicated via orthology, IEA based on GSTM1 (Hsa)
- Gstm2: implicated via orthology, IEA based on GSTM1 (Hsa)
- Gstp1: implicated via orthology, IEA based on GSTP1 (Hsa)
- Gstt1: implicated via orthology, IEA based on GSTT1 (Hsa)
- Hmgb1: implicated, IMP PMID:24058610 | marker, IEP PMID:19766246; IEP PMID:22115333; IEP PMID:23874764; 1 more
- Hmox1: implicated, IDA PMID:19024100; IDA PMID:20638132; IMP PMID:20850789 | marker, IEP PMID:20663303; IEP PMID:20360627; IEP PMID:21227458; 1 more
- Hspa5: marker, IEP PMID:30465396
- Icam1: marker, IEP PMID:20569121; IEP PMID:22503847; IEP PMID:31693211
- Ifng: marker via orthology, IEA based on IFNG (Hsa) | marker, IEP PMID:21767135
- Igf1: marker via orthology, IEA based on IGF1 (Hsa)
- Igf2: marker, IEP PMID:9160836
- Il10 (interleukin 10): implicated, IDA PMID:19386070; IDA PMID:22106021; IDA PMID:23890086; 1 more | marker via orthology, IEA based on IL10 (Hsa) | marker, IEP PMID:20622590; IEP PMID:20663303; IEP PMID:23801594
- Il12b: marker, IEP PMID:31693211
- Il13: marker via orthology, IEA based on IL13 (Hsa) | marker, IEP PMID:15461830; IEP PMID:16544260; IEP PMID:25747867
- Il15: marker via orthology, IEA based on IL15 (Hsa)
- Il17a: marker, IEP PMID:24548428; IEP PMID:32916233
- Il17c: marker, IEP PMID:32916233
- Il17f: marker, IEP PMID:24548428; IEP PMID:32916233
- Il18: implicated via orthology, IEA based on IL18 (Hsa) | marker, IEP PMID:24223666
- Il18r1: marker via orthology, IEA based on IL18R1 (Hsa)
- Il1a: marker via orthology, IEA based on IL1A (Hsa)
- Il1b: implicated, IMP PMID:20452617; IDA PMID:22007788; IDA PMID:22982561; 1 more | marker, IEP PMID:19926967; IEP PMID:20041965; IEP PMID:19843795; 7 more | implicated via orthology, IEA based on IL1B (Hsa)
- Il1rl1: marker via orthology, IEA based on IL1RL1 (Hsa)
- Il1rn: marker, IEP PMID:15970097; IEP PMID:22782699 | implicated, IMP PMID:8613550
- Il2: marker via orthology, IEA based on IL2 (Hsa) | marker, IEP PMID:21767135
- Il22: implicated via orthology, IEA based on IL22 (Hsa)
- Il4: implicated, IDA PMID:24365768 | marker, IEP PMID:24681349
- Il6: marker, IEP PMID:16044083; IEP PMID:19995278; IEP PMID:22360954; 2 more | implicated, IDA PMID:20709317 | marker via orthology, IEA based on IL6 (Hsa)
- Ins1: implicated via orthology, IEA based on INS (Hsa)
- Ins2: implicated via orthology, IEA based on INS (Hsa)
- Irf1: marker, IEP PMID:11880315
- Itgam: marker, IEP PMID:16096539 | implicated, IMP PMID:1347308; IMP PMID:8102031
- Itgb2: implicated, IMP PMID:1374449
- Kdr: marker, IEP PMID:21528367
- Lbp: implicated via orthology, IEA based on LBP (Hsa)
- LOC120102174: marker via orthology, IEA based on MIF (Hsa)
- Ltf: marker via orthology, IEA based on LTF (Hsa)
- Ly96: implicated, IMP PMID:23428646; IDA PMID:27118147; IDA PMID:31693211
- Mageb10: implicated via orthology, IEA based on NSMCE3 (Hsa)
- Map2k3: marker via orthology, IEA based on MAP2K3 (Hsa)
- Map3k5 (mitogen-activated protein kinase kinase kinase 5): marker, IEP PMID:24126891
- Mefv: implicated via orthology, IEA based on MEFV (Hsa)
- Mfn1: marker, IEP PMID:25560372
- Mfn2: marker, IEP PMID:25560372
- Mif (macrophage migration inhibitory factor): marker via orthology, IEA based on MIF (Hsa) | implicated, IMP PMID:9700137
- Mif-ps1 (macrophage migration inhibitory factor, pseudogene 1): marker via orthology, IEA based on MIF (Hsa)
- Mifl2: marker via orthology, IEA based on MIF (Hsa)
- Mifl3: marker via orthology, IEA based on MIF (Hsa)
- Mifl4: marker via orthology, IEA based on MIF (Hsa)
- Mill1: marker, IEP PMID:22360954; IEP PMID:22455798
- Mir155: implicated, IMP PMID:27371731
- Mir21: marker, IEP PMID:30542412 | implicated, IMP PMID:28627345; IDA PMID:31537223
- Mir223: marker, IEP PMID:32226458
- Mir330: marker, IEP PMID:24806323
- Mir96: marker, IEP PMID:24806323
- Mmp1: implicated via orthology, IEA based on MMP1 (Hsa)
- Mmp1b: implicated via orthology, IEA based on MMP1 (Hsa)
- Mmp2: marker, IEP PMID:23040778
- Mmp7: marker via orthology, IEA based on MMP7 (Hsa) | marker, IEP PMID:21567117; IEP PMID:21935365
- Mmp9: marker, IEP PMID:18694576; IEP PMID:23040778 | marker via orthology, IEA based on MMP9 (Hsa) | implicated, IMP PMID:19545667; IMP PMID:19494493
- Mpo: implicated via orthology, IEA based on MPO (Hsa)
- mt-Co2: marker, IEP PMID:31693211
- Mtor: implicated via orthology, IEA based on MTOR (Hsa)
- Muc1: marker via orthology, IEA based on MUC1 (Hsa)
- Mul1: marker, IEP PMID:26203915
- Myc: marker, IEP PMID:22503847
- Mylk: implicated via orthology, IEA based on MYLK (Hsa)
- Nat1: implicated via orthology, IEA based on NAT1 (Hsa); IEA based on NAT2 (Hsa)
- Nat2: implicated via orthology, IEA based on NAT2 (Hsa); IEA based on NAT1 (Hsa)
- Nat3: implicated via orthology, IEA based on NAT2 (Hsa); IEA based on NAT1 (Hsa)
- Nfkbia: marker, IEP PMID:19321049; IEP PMID:20199666
- Nod2: implicated, IDA PMID:22575870
- Nos2: implicated, IMP PMID:17324147; IMP PMID:16882535 | marker, IEP PMID:20144956; IEP PMID:8952535; IEP PMID:11258566; 5 more
- Nos3: implicated, IMP PMID:20815765 | marker, IEP PMID:21056587; IEP PMID:26203915
- Nppa: implicated via orthology, IEA based on NPPA (Hsa)
- Nqo1: implicated via orthology, IEA based on NQO1 (Hsa) | marker, IEP PMID:21781312; IEP PMID:24669282; IEP PMID:27888691 | implicated, IDA PMID:28065220
- Nr3c1: implicated via orthology, IEA based on NR3C1 (Hsa) | marker, IEP PMID:17467318
- Nsmce3: implicated via orthology, IEA based on NSMCE3 (Hsa)
- Opa1: marker, IEP PMID:25560372
- P2ry12 (purinergic receptor P2Y12): implicated, IMP PMID:21841533
- Pak1: implicated, IDA PMID:23546543
- Pawr (pro-apoptotic WT1 regulator): marker, IEP PMID:17136598
- Pdgfb: marker, IEP PMID:2696512
- Pecam1: marker, IEP PMID:16449942 | implicated, IDA PMID:21781312; IDA PMID:22592748
- Pla2g2a: marker, IEP PMID:19235614
- Plau: marker via orthology, IEA based on PLAU (Hsa) | marker, IEP PMID:19099788 | implicated, IDA PMID:21473829; IDA PMID:23324284
- Pparg: marker, IEP PMID:16083301
- Ppp1r9b: marker via orthology, IEA based on PPP1R9B (Hsa)
- Proc: implicated via orthology, IEA based on PROC (Hsa)
- Procr: marker, IEP PMID:20095324
- Ptch1: marker, IEP PMID:22641469
- Ptgs2: implicated, IMP PMID:21048090 | marker, IEP PMID:19567182
- Ptprb: marker via orthology, IEA based on PTPRB (Hsa)
- Rnase3: marker, IEP PMID:25747867
- RT1-Hb-ps1: implicated via orthology, IEA based on HLA-DPB1 (Hsa)
- Scgb1a1: marker, IEP PMID:18420837
- Scgb3a2: marker via orthology, IEA based on SCGB3A2 (Hsa)
- Scnn1a: marker, IEP PMID:19150416; IEP PMID:23061076; IEP PMID:24938646
- Scnn1b: marker, IEP PMID:19150416; IEP PMID:23061076
- Scnn1g: marker, IEP PMID:19150416; IEP PMID:23061076
- Sele: marker, IEP PMID:22360954; IEP PMID:22455798
- Selp: marker, IEP PMID:22360954; IEP PMID:22455798
- Serpinc1 (serpin family C member 1): implicated via orthology, IEA based on SERPINC1 (Hsa)
- Serpine1: implicated, IDA PMID:11606484; IDA PMID:18182560; IDA PMID:25934465 | marker via orthology, IEA based on SERPINE1 (Hsa) | marker, IEP PMID:10745022; IEP PMID:18768578
- Serping1 (serpin family G member 1): implicated via orthology, IEA based on SERPING1 (Hsa)
- Sftpa1 (surfactant protein A1): marker, IEP PMID:17616020; IEP PMID:9374572 | implicated via orthology, IEA based on SFTPA1 (Hsa)
- Sftpb: marker, IEP PMID:19099817; IEP PMID:9374572; IEP PMID:22295533 | marker via orthology, IEA based on SFTPB (Hsa)
- Sftpc: implicated via orthology, IEA based on SFTPC (Hsa)
- Sftpd: marker, IEP PMID:17616020 | marker via orthology, IEA based on SFTPD (Hsa) | implicated via orthology, IEA based on SFTPD (Hsa)
- Shh: marker, IEP PMID:22641469
- Six1: marker, IEP PMID:24528972 | marker via orthology, IEA based on SIX1 (Hsa)
- Slpi: implicated, IMP PMID:10092827 | marker, IEP PMID:25466948
- Tacr1 (tachykinin receptor 1): implicated, IMP PMID:20176632
- Tgfb1: implicated via orthology, IEA based on TGFB1 (Hsa) | marker, IEP PMID:19639047; IEP PMID:19941153
- Thbd (thrombomodulin): implicated via orthology, IEA based on THBD (Hsa) | marker, IEP PMID:20095324
- Timp2: implicated, IMP PMID:10092827
- Tlr2: implicated, IDA PMID:16286274; IMP PMID:27959396 | marker, IEP PMID:19956717; IEP PMID:20441697; IEP PMID:22982561; 5 more | implicated via orthology, IEA based on TLR2 (Hsa)
- Tlr4: marker, IEP PMID:19930876; IEP PMID:19567182; IEP PMID:22115333; 3 more | implicated, IDA PMID:16286274; IDA PMID:27118147; IMP PMID:27959396; 1 more
- Tlr9: marker via orthology, IEA based on TLR9 (Hsa)
- Tnf: marker, IEP PMID:15461830; IEP PMID:11126266; IEP PMID:10455887; 5 more | marker via orthology, IEA based on TNF (Hsa) | implicated, IMP PMID:17294835; IMP PMID:17786556
- Tp53: implicated, IMP PMID:10564948
- Trem1: implicated, IDA PMID:26832696; IMP PMID:26832696
- Trpa1: implicated, IMP PMID:23846257 | marker, IEP PMID:31267824; IEP PMID:31659953
- Vcam1: marker, IEP PMID:22360954; IEP PMID:22455798; IEP PMID:31693211
- Vegfa: marker, IEP PMID:21528367
- Vip: implicated, IDA PMID:20441697
- Xdh: marker, IEP PMID:2549869; IEP PMID:9655743

Disease: lung disease
A lower respiratory tract disease in which the function of the lungs is adversely affected by narrowing or blockage of the airways resulting in poor air flow, a loss of elasticity in the lungs that produces a decrease in the total volume of air that the lungs are able to hold, and clotting, scarring, or inflammation of the blood vessels that affect the ability of the lungs to take up oxygen and to release carbon dioxide.
Identifier: DOID:850
Synonyms: LUNG DISEASE, NON-SPECIFIC; lung diseases; Pulmonary Disease; pulmonary diseases
Parent terms: is a lower respiratory tract disease
Child terms with annotated genes: immunodeficiency 107 (1); immunodeficiency 131 (1); lung-brain developmental disorder (1); syndromic microphthalmia 9 (1); respiratory failure (119); pulmonary alveolar microlithiasis (1); pulmonary alveolar proteinosis (14); alveolar echinococcosis (6); paracoccidioidomycosis (8); newborn respiratory distress syndrome (22); alpha 1-antitrypsin deficiency (18); cystic fibrosis (124); cystic echinococcosis (7); acute chest syndrome (10); obstructive lung disease (507); middle lobe syndrome (1); bronchiolitis (59); pulmonary tuberculosis (108); interstitial lung disease (271); lymphangioleiomyomatosis (21); scimitar syndrome (2); pneumonia (119); pulmonary artery disease (25); pulmonary hypertension (281); hepatopulmonary syndrome (9); Lung Agenesis (1); Lung Injury (80); Pulmonary Atelectasis (1); Lung Neoplasms (528); Fungal Lung Diseases (52); Bacterial Lung Diseases (41); pulmonary eosinophilia (12); toxocariasis (1)
